GO term: C-X-C chemokine receptor activity
Species: Sus scrofa
Database: Gene Ontology annotations
Description: Combining with a C-X-C chemokine and transmitting the signal from one side of the membrane to the other to initiate a change in cell activity. A C-X-C chemokine has a single amino acid between the first two cysteines of the characteristic four cysteine motif.
Identifier: GO:0016494
Parent terms: is a chemokine receptor activity
Child terms with annotated genes: C-X-C motif chemokine 12 receptor activity (1)
Aspect: molecular function
Evidence codes: IEA electronic annotation

Genes annotated directly: enables, IEA (9):
ACKR3, CXCR3, CXCR4, CXCR5, CXCR6, GPR25, GPR35, LOC100124654, LOC100515345
